# ZNF440 (zinc finger protein 440)

Organism: Homo sapiens
Source: ChEA3, ARCHS4 co-expression library
Content: the 300 genes whose expression follows the factor's most closely across public RNA-seq samples

Co-expressed genes (300):
DNAH3, DNAH2, DNAH9, DNAH12, CFAP70, CDHR3, NWD1, DNAAF1, FAM216B, ECT2L, DNAH10, DNAH5, ZBBX, DNAH6, SAXO2, SNTN, DTHD1, HYDIN, DRC3, EFHC1, SPEF2, CFAP43, DNAH7, DNAH11, ABCA13,
TSPAN19, CFAP157, UBXN10, FHAD1, NEK10, PLEKHS1, CHST9, DNAI1, LDLRAD1, MAP3K19, CLXN, MS4A8, CCDC17, TEKT1, SPATA18, TTLL9, VWA3B, CFAP100, SPAG6, CFAP221, ANKUB1, SPAG17, AGBL2, CCDC190, DCDC1,
TMEM231, ODAD1, FAM227A, CYP4B1, CFAP263, TOGARAM2, CFAP91, VWA3A, PLEKHG7, CFAP65, RSPH1, CFAP69, LRRC74B, RSPH10B, ODF2L, DNAI2, GAS2L2, CIBAR2, ODAD2, DCDC2B, CCDC146, CFAP52, ADGB, CCDC33, NEK5,
ARMC3, CFAP46, RSPH4A, FAM221A, RP1, CCDC125, CFAP54, CFAP57, LRRC46, SLC35A3, DNAL1, CDHR4, EFCAB12, KIAA2012, AK7, CFAP44, STMND1, TMEM212, EFCAB6, CA5A, SPATA6L, MUC16, ZBTB8B, STK33, RSPH10B2,
CAPSL, CFAP74, ACOT11, LRRC71, APOBEC4, IFT172, CIMAP3, CCDC30, DUOX1, CAPS, CAPS2, MPV17L, ZNF793, ANKRD66, DLEC1, SERPINB11, MORN3, TCTN1, CCDC122, WTIP, TLCD2, CROCC2, INTU, CFAP73, STOML3,
TSPAN1, DRC1, ZMYND10, GOLGA2P5, CFAP45, CHST6, LRTOMT, TSLIG3C, SLC44A4, ZNF713, TIPE1, WDR38, ZNF273, ZNF556, KIF6, SLC35E3, PKD1L2, HCAR1, GK5, AP4S1, CCDC40, RABL2B, PRR29, NPFFR1, TEX9,
RPS6KA5, PPIL6, FRK, OLA1P3, PCDHA4, FAM228B, TMEM67, LRRC23, KIR3DX1, FOXJ1, NPHP1, ZNF506, GTF2IRD2, CD164L2, TPPP3, EPPIN, ALDH3B1, TCF23, CFAP206, WDPCP, FANK1, RPAP2, CYP2F1, SPIRE2, EFHB,
ADAMTSL3, ZNF891, ASB3, LRRC57, ZNF774, CLN5, MROH9, MCF2L2, OR7D2, CCDC60, CYSLTR1, HTN1, CNKSR3, SPAG8, RILPL1, ZNF665, CCDC78, ZNF8, MIPOL1, PPP5D1P, ZBTB8A, FSIP2, ADGRF1, STPG1, TMEM232,
FBXO15, TRIM73, ZNF431, HELB, AK9, WDR49, CATIP, NMNAT1, SCGB1A1, ERICH3, TCTN2, CCDC170, CATSPERG, TRIM72, RABL2A, ZNF562, DMAC2L, ZNF382, ADGRD2, ZNF674, C5AR2, MYLK3, ZNF785, TIGD1, TCEANC2,
SHISA9, TMEM182, GEMIN6, BCAS4, TMEM266, TMEM192, SANBR, LRRC10B, CFAP92, XPNPEP3, SACK1F, SLFN13, DRC9, DZIP1L, RASEF, TMEM190, SZRD1, ZNF383, IFT38, ERN2, FLACC1, AGO3, ZNF320, LOC102723475, HNRNPA1P54,
CC2D2A, PCDHB1, ZNF587, KIAA1328, CLIC6, SH2D3A, MDH1B, XKR9, SCAND2P, ZNF445, ASTN2, MAPK15, SLC25A16, MRPS17P1, ACBD7, ZNF26, DRC8, B4GALNT2, U2AF2, DNAJB13, SEC14L3, GABPB2, IZUMO2, ZNF850, MYCBPAP,
MORN5, NXNL2, TMEM213, FAM81B, MOGAT3, EYS, CCDC57, LRRIQ1, SLC52A1, ZNF264, C2CD3, GSTO2, ADAM32, CNGA4, PXMP4, POU5F2, IL5RA, SPATA17, F2RL3, SULT1B1, ABCA9, FBXW10, PGBD4, INO80C, SLC14A2
